Gene list: PMC6681682 F2
Species: Homo sapiens
Database: Enrichr library PFOCR Pathways 2023
Study: PMC6681682
Set type: genes read from a pathway figure of a published paper
Resource: https://pfocr.wikipathways.org/

Genes (45):
AGO1, AGO4, ARHGDIB, ARL1, ARL8B, B9D2, CACHD1, CEP131, CEP170, CETN3, CNTRL, EIF2B4, EMILIN1, GAL, GIMAP4, HMMR, HUNK, ID2, IFT74, IGSF6, IGSF8, IL23A, IL9, MICAL2, MXI1,
MYCBP, NMI, NNT, PAPSS1, PNKD, PTTG1, RAB19, RP2, SDCCAG8, SELENBP1, SELENBP2, SGSM1, SLAMF1, SPINT1, STAT5A, TM4SF1, TNRC6B, TOX, UNC119, VASN
